Organism: Homo sapiens
Source: miEAA, GO Annotations indirect mature

microRNAs (58):
- hsa-let-7e-5p
- hsa-miR-1-3p
- hsa-miR-106a-3p
- hsa-miR-106b-5p
- hsa-miR-10a-3p
- hsa-miR-1229-3p
- hsa-miR-127-5p
- hsa-miR-128-3p
- hsa-miR-1301-5p
- hsa-miR-132-3p
- hsa-miR-134-5p
- hsa-miR-138-2-3p
- hsa-miR-155-5p
- hsa-miR-15b-5p
- hsa-miR-17-5p
- hsa-miR-186-5p
- hsa-miR-192-5p
- hsa-miR-20a-3p
- hsa-miR-20a-5p
- hsa-miR-20b-5p
- hsa-miR-21-5p
- hsa-miR-215-5p
- hsa-miR-26b-5p
- hsa-miR-3183
- hsa-miR-320a-3p
- hsa-miR-320b
- hsa-miR-320c
- hsa-miR-320d
- hsa-miR-326
- hsa-miR-342-5p
- hsa-miR-3529-3p
- hsa-miR-3667-3p
- hsa-miR-3680-3p
- hsa-miR-378a-3p
- hsa-miR-4287
- hsa-miR-4326
- hsa-miR-4429
- hsa-miR-450b-5p
- hsa-miR-4685-3p
- hsa-miR-4723-3p
- hsa-miR-507
- hsa-miR-5088-3p
- hsa-miR-519d-3p
- hsa-miR-557
- hsa-miR-6502-5p
- hsa-miR-6728-3p
- hsa-miR-6734-3p
- hsa-miR-6769b-3p
- hsa-miR-6780a-3p
- hsa-miR-6817-3p
- hsa-miR-6868-3p
- hsa-miR-6881-3p
- hsa-miR-7-5p
- hsa-miR-7106-3p
- hsa-miR-7111-3p
- hsa-miR-8485
- hsa-miR-9-3p
- hsa-miR-93-5p

microRNA set: protein retention in Golgi apparatus (GO:0045053)
